Organism: Homo sapiens
Source: Enrichr library Achilles fitness
Set type: genes whose shRNA knockdown changes the fitness of a cancer cell line more than in other lines
Resource: http://www.broadinstitute.org/achilles

Fitness increased (172):
ARHGEF39, GTF2H5, ADGRG6, IL1RAP, SPN, SGO1, KCNH7, DNAI1, LOC729162, USPL1, THRB, ECEL1, TUBB, GPR143, SMPDL3A, BOLA3-DT, COPA, TIGAR, METTL2A, DCLRE1B, CD79A, TAS2R14, NDUFC2-KCTD14, VHLL, DGCR2,
PCDHA11, OR56B1, PDCD1, EIF2D, SCYL3, ARCN1, KRT8, TRAF3, PXMP4, PDCD4, METTL2B, CHD2, CYP26B1, PGF, MMP14, DLX1, BPNT2, PCDH15, CRACR2A, PZP, SULT1A3, TRMT9B, HEXD-IT1, EIF2S2, ST8SIA2,
PCDHA13, ALDH8A1, AASDHPPT, FUS, SLX1A-SULT1A3, LEO1, CHRNG, TRAF3IP2, AGTR1, ADNP, COPB2, HMMR, RAB29, NUP155, ZHX2, HARS2, SEPTIN14, IL25, FAU, SLC15A4, IRF6, EFCAB3, CUL9, TUBA3C, HLA-DQA1,
SON, PCDHAC1, TAF8, EIF3E, LOC389906, GLP2R, PAFAH1B1, RNF40, HNRNPK, SULT1A4, SPOCK1, NCS1, POLDIP3, PCDHA10, CCL21, PCLO, CD84, TXNDC15, POU5F1B, INPP5F, MRPL37, RAB5B, ZNF91, METTL4, CCNJ,
ROBO3, SKA2, ORAI2, NXF1, F11R, ZNFX1, PCDHA6, NRG1, PPARGC1B, TUBA3E, AP1S3, MDC1, MPO, ZFP14, CENPU, TVP23A, ARHGAP39, MDM4, FCGR2C, IRF2BPL, ATP6V0E1, ATP2A2, PPARD, ARPIN-AP3S2, DGKE,
PLSCR2, IRF8, LPAR4, SLC14A1, POU5F1, AKNA, ESPL1, P2RX7, MGAT2, NUP214, TRIM23, POLR2G, EFHB, DGKH, PLA2G6, FAHD1, STARD8, F3, SLX1B-SULT1A4, AFF4, TM9SF3, ZBTB8A, TUBA3D, TIPE1, TNFRSF9,
GPS1, EEF2, ZBTB22, MAPKBP1, FMNL1, ANAPC16, WDR11, CTRL, CYP2B6, OR2L3, ANKRD20A9P, PPM1D, MS4A8, RBBP5, CEACAM22P, HMOX2, PRR11, NRIP3, PHF5A, RAB3B, NFKBIA, CYP20A1

Fitness decreased (171):
ABLIM3, ADAMTS18, ADCK1, ADGRE3, ADORA1, ADSL, ADSS2, AGPS, AIRE, ALDH1B1, APOA5, AQR, ATP5PD, ATP6V1E2, BCL2L1, CACNA1F, CALML3, CALML4, CALML5, CCDC71, CCR7, CDA, CELA2B, CENPF, CHFR,
CHRNA4, CHST1, CHST14, CLDN14, CLPB, CLSTN2, CNGB3, CP, CRNN, CRYBB2, CTNNB1, CYBRD1, CYP2C9, CYP2W1, DAG1, DHX38, DNAJA3, ECE1, ELAC2, ERBIN, ERF, EXOC2, FARS2, FASN, FGD5,
FGFR1, FNTA, GATA6, GCH1, GTPBP3, H2AC18, H2AC19, H2AC20, H2AC8, HELLS, HLA-DRB5, HNF4G, HNRNPA0, HNRNPU, HSDL2, HSF1, HSPD1, IDE, IGFBP5, IL18, IL1R1, IMP4, INSM2, ITGA2B, ITGA4,
KARS1, KCNG4, KHSRP, LAMA3, LARS1, LONP1, MED12, MRPL38, MRPS21, MTA1, MTCH2, MTMR14, MTRR, MXD3, MYBL2, MYCBP2, MYF6, NCBP2, NDUFS1, NEDD8, NPHP4, NPTN, NR2F6, NUP205, NUTF2,
OC90, OGDH, OLIG3, OPN1LW, PHB1, PHKG1, PIK3CA, PITRM1, PLPPR2, PMPCB, POLG2, POLR3B, PPIE, PPP1R3F, PRKAB2, PRPF31, PRSS30P, PSMC4, PSMD2, PTGER1, PTGER3, PTGS1, PUF60, RAB17, RAB22A,
RAP2C, RFC4, RIT1, RNASEH2A, RNF138, RNF149, RNPS1, RUVBL1, RUVBL2, SCAP, SCNN1G, SF3B1, SGCE, SIRT1, SLX9, SOX6, SPEN, SRPRB, SYT9, TAS2R9, TCEA3, TEAD2, TFG, THOP1, TMED2,
TPCN2, TRIM49, TRPM2, TSC22D4, TUBG1, U2AF2, UBAP1, UBE2J2, UNKL, USP40, UTP4, WARS1, WDR18, XPOT, YME1L1, ZFP62, ZNF490, ZNF57, ZNF585A, ZNF800, ZRANB2

Set: DLD1-large intestine
